Organism: Homo sapiens
Source: Rat Genome Database disease ontology annotations
Evidence codes: IAGP association of genotype and phenotype; ISS sequence or structural similarity

Genes annotated directly (10):
- CACNA1A (calcium voltage-gated channel subunit alpha1 A): IAGP from ClinVar PMID:25741868
- PDGFB (platelet derived growth factor subunit B): IAGP from ClinVar PMID:25741868
- WDR45 (WD repeat domain 45): IAGP from ClinVar PMID:32581362
- MYORG (myogenesis regulating glycosidase): ISS from MouseDO
- SLC20A2 (solute carrier family 20 member 2): IAGP from ClinVar PMID:16199547; IAGP from ClinVar PMID:23334463; IAGP from ClinVar PMID:25741868; 1 more
- PIGA (phosphatidylinositol glycan anchor biosynthesis class A): IAGP from ClinVar PMID:25741868
- POLR3B (RNA polymerase III subunit B): IAGP from ClinVar
- GATA3 (GATA binding protein 3): IAGP from ClinVar PMID:14985365
- IGF1R (insulin like growth factor 1 receptor): IAGP from ClinVar PMID:25741868
- PDGFRB (platelet derived growth factor receptor beta): ISS from MouseDO

Further genes annotated to more specific terms (20):
ADAR, ATRIP, CMPK2, DOK7, DUOX2, IFIH1, ISG15, JAM2, LOC117038795, LSM11, NAA60, RNASEH2A, RNASEH2B, RNASEH2C, RNU7-1, RRP12, SAMHD1, TREX1, USP18, XPR1

Disease: basal ganglia calcification
A basal ganglia disease characterized by the presence of abnormal calcium deposits of unknown cause in the brain; has symptom dementia, psychosis, mood swings and loss of acquired motor skills.
Identifier: DOID:0060230
Synonyms: Fahr disease
Parent terms: is a calcinosis; is a basal ganglia disease
Child terms with annotated genes: Aicardi-Goutieres syndrome (13); immunodeficiency 38 (1); Idiopathic Basal Ganglia Calcification 4 (1); Idiopathic Basal Ganglia Calcification 5 (1); Idiopathic Basal Ganglia Calcification 6 (1); Idiopathic Basal Ganglia Calcification 8 (1); Idiopathic Basal Ganglia Calcification 7 (1); Idiopathic Basal Ganglia Calcification 1 (8); Idiopathic Basal Ganglia Calcification 9 (1); Idiopathic Basal Ganglia Calcification, Childhood Onset (2); Idiopathic Basal Ganglia Calcification 10 (1); Idiopathic Basal Ganglia Calcification 11 (1)
